Transcription factor: ZNF705D (zinc finger protein 705D)
Species: Homo sapiens
Database: ChEA3 tissue library, skin
Content: genes co-expressed with the factor in samples of this tissue

Co-expressed genes (300):
CUZD1, HTR1A, SPATA31A1, HES3, HRH3, CNTNAP2, PDYN, CENPVL1, RP11-141O19.1, GDF3, CENPVL3, HAPLN4, TERF1, LIN28B, GC, CLDN6, TACR3, GET1P1, LINGO1, VRTN, ZSCAN10, GABRB3, LRRC37A12P, AF165138.7, ABCB10P1,
F11, PPP1R17, SEPHS1, ZIC3, APELA, OTX2, TBX22, B3GNT7, KCTD8, CNMD, LRRN1, TAFA4, CAMKV, RCOR2, SEMG1, ITLN2, ADD2, LAPTM4B, GAL3ST3, DCAF12L1, RBPMS2, PROKR1, KIF1A, XKR7, L1TD1,
DRD3, SALL4, UGT8, NNAT, SLC16A1, SALL3, IGLON5, RIT2, CRYGEP, USP44, SMPDL3B, RP11-274E7.1, SCG3, CRYGB, RP1-302G2.5, GLT1D1, GALP, PSIP1, DNMT3B, POLR3G, SINHCAF, CLDN3, AMBP, KLKB1, LY6L,
ADCYAP1R1, RND2, BTBD17, SCN4A, RP4-801G22.2, PCYT1B, ARID3B, NKX1-2, RIMS4, UNC5D, ZIC5, ROR1, SLC7A3, GPC4, RP11-392E22.3, COL26A1, CRIPTO, FIGNL2, KLHL4, ALPL, HCN4, JPH4, LL0XNC01-16G2.1, PRDM14, SLC16A9,
PROM1, LIN28A, SYT3, CALCR, ANOS1, CCKBR, ZIC2, SYT4, MCRIP2P1, ZDHHC22, DAZL, NKAIN1, GTF2IP8, TCEAL5, PDZD4, SLC17A6, CBX2, DPPA4, RP11-420K14.3, MEGF10, GPR19, ZNF649, CHST13, DGKK, CACNG5,
NXPH2, NMRK2, TEX15, IL17RD, NR6A1, KLHDC7A, NAT2, CTD-2195M15.1, CHST4, ZFP42, ACVR2B, IGF2BP1, LINC03043, AC243734.1, CCDC177, GRIK5, ANKRD34B, KLHL23, PABPC1L2B, SYT2, TRIM64DP, DPEP3, RP11-325K19.2, AIF1L, LRFN2,
GHRHR, HTR2C, UNC13A, NAP1L3, UGT2B26P, PDE9A, RP11-453D21.1, C19orf84, TEX19, SNRPN, OR9A4, VAT1L, OR5D3, PROKR2, KRTAP13-4, NTMT2, PRM1, PODXL, TMEM132B, NLGN4X, FGFBP3, TMEFF1, SNAI1P1, CHGA, CECR2,
B3GAT1, PALM3, CLEC19A, WNK3, ATP1A2, KIF26A, KRT222, UNG, JAKMIP2, MSH2, KBTBD8, RGS8, JARID2, PRKCG, CADM2, TRIM71, UGT3A2, MT1H, GPR63, CD200, SYT6, HTR7, KIF5C, PAQR9, IGF2BP3,
BEND3, FIMP1, PIM2, CCNJ, EPHA7, BEND4, PLPPR3, UGT3A1, GTF2IP2, AC009541.1, GCG, CD24, B3GALT5, JPH3, YBX2, FAM131B, RP11-56P9.4, PNMA3, RP11-483E23.9, INHBE, VN1R90P, GH2, GABRG1, CACNA2D2, ADAMTS16,
ADAMTS19, E2F5, EPHA1, JADE1, NLN, ZNF965P, NF1P2, RCN2, ADCY5, KDR, DRAXIN, COL9A1, MAGEA13P, LHFPL4, STK26, HESX1, TMEM178B, CBS, TAS2R2, KLHL7, LMOD3, CRABP1, IGSF1, GABRR3, OR6C71P,
CENPV, FEZF1, FZD3, KIRREL2, LHX8, TRIM24, FAM133A, LRRC3B, TRAV18, MEI4, FBXO15, OR5H8, RP11-820I16.2, OLIG3, CCDC92B, PLPPR5, PAK1, RAB39B, NAP1L1, TMEM196, SPATA16, NLGN3, MAGEL2, GPRC6A, TRIM51FP,
XRCC2, PCDHB2, CLC, HMGN1P37, UCMA, XKR3, CA11, RP4-801G22.3, SALL2, NFE2L3, FZD7, SAA3P, CCDC169, RTKN2, CST11, RP11-312B18.1, ASB17, IZUMO3, ZNF678, RP11-372E1.7, MSX2P1, HCRTR2, FGFR4, RAB3C, IFNA4
